immunoglobulin V(D)J recombination
Canis lupus familiaris, Gene Ontology annotations

The process in which immunoglobulin gene segments are recombined within a single locus utilizing the conserved heptamer and nonomer recombination signal sequences (RSS). For immunoglobulin heavy chains V, D, and J gene segments are joined, and for immunoglobulin light chains V and J gene segments are joined.

Identifier: GO:0033152
Synonyms: immunoglobulin V(D)J joining
Parent terms: is a somatic recombination of immunoglobulin gene segments; is a V(D)J recombination
Child terms with annotated genes: immunoglobulin heavy chain V-D-J recombination (2)
Aspect: biological process
Evidence codes: IBA biological aspect of ancestor; IEA electronic annotation

Genes annotated directly (5):
- CYREN (cell cycle regulator of NHEJ): involved in, IEA
- LIG4 (DNA ligase 4): involved in, IBA; IEA
- PRKDC (protein kinase, DNA-activated, catalytic subunit): involved in, IBA; IEA
- TCF3 (transcription factor 3): involved in, IEA
- XRCC4 (X-ray repair cross complementing 4): involved in, IBA; IEA

Further genes annotated to more specific terms (2):
- SMC2 (structural maintenance of chromosomes 2)
- YY1 (YY1 transcription factor)
